# mitral valve morphogenesis

Organism: Sus scrofa
Source: Gene Ontology annotations
Aspect: biological process
Evidence codes: IEA electronic annotation

The process in which the structure of the mitral valve is generated and organized.

Genes annotated directly: involved in, IEA (5):
- ADAMTS19 (ADAM metallopeptidase with thrombospondin type 1 motif 19)
- DCHS1 (dachsous cadherin-related 1)
- SMAD6 (SMAD family member 6)
- SOX4 (SRY-box transcription factor 4)
- TWIST1 (twist family bHLH transcription factor 1)

Further genes annotated to more specific terms (2):
NOTCH1, ZFPM1

Identifier: GO:0003183
Parent terms: is a atrioventricular valve morphogenesis; part of mitral valve development
Child terms with annotated genes: mitral valve formation (3)
